steroid dehydrogenase activity
Canis lupus familiaris, Gene Ontology annotations

Catalysis of an oxidation-reduction (redox) reaction in which one substrate is a sterol derivative.

Identifier: GO:0016229
Parent terms: is a oxidoreductase activity
Child terms with annotated genes: steroid dehydrogenase activity, acting on the CH-OH group of donors, NAD or NADP as acceptor (20); steroid dehydrogenase activity, acting on the CH-CH group of donors (3)
Aspect: molecular function
Evidence codes: IBA biological aspect of ancestor; IEA electronic annotation

Genes annotated directly (2):
- HSD17B11 (hydroxysteroid 17-beta dehydrogenase 11): enables, IEA
- LOC119874618 (aldo-keto reductase family 1 member D1): enables, IBA

Further genes annotated to more specific terms (21):
AKR1C3, DHRS11, DHRS9, HSD11B1, HSD11B1L, HSD11B2, HSD17B1, HSD17B10, HSD17B12, HSD17B2, HSD17B4, HSD17B6, HSD17B7, HSD17B8, HSD3B2, NSDHL, RDH5, RDH8, SRD5A1, SRD5A2, SRD5A3
